GO term: gamma-tubulin small complex
Species: Nakaseomyces glabratus CBS 138
Database: Gene Ontology annotations
Description: A complex usually comprising two gamma-tubulin molecules and two conserved non-tubulin proteins. Some gamma-tubulin small complexes are thought to be the repeating unit making up the core of the gamma-tubulin ring complex.
Identifier: GO:0008275
Synonyms: gammaTuSC
Parent terms: is a gamma-tubulin complex
Aspect: cellular component
Evidence codes: IEA electronic annotation

Genes annotated directly (1):
- CAGL0J08888g: part of, IEA
